Organism: Mus musculus
Source: Enrichr library MGI Mammalian Phenotype Level 4 2024
Set type: genes associated with a phenotype
Resource: http://www.informatics.jax.org/

Genes (20):
Slc2a2, Dpp4, Gls2, Klf15, Gcgr, Nqo1, Mir375, Zbtb20, Thra, Sec61a1, Sstr5, Dnajb9, Brd2, Rims2, Crh, Lepr, G6pc3, Clic5, Prox1, Fto

Gene list: Increased Circulating Glucagon Level MP:0002712
